Transcription factor: ZNF418 (zinc finger protein 418)
Species: Homo sapiens
Database: ChEA3 tissue library, hematopoietic
Content: genes co-expressed with the factor in samples of this tissue

Co-expressed genes (300):
BORCS8P1 POU3F4 MRPL48P1 C21orf91 SMARCE1P6 RP11-460N20.4 PIGS TMEM253 ZNF107 STAMBP HMGB1P22 PLEKHG4B URGCP-MRPS24 RPS4XP15 RP11-666A8.11 GID8 HMGN2P6 PISD RPL3P13 RPL12P44 HMGN2P3 ZNF461 RBMXP4 AC105402.2 RPS3AP12
CXorf38 DNAJB4 TNPO1 RPSAP13 HMGB1P38 CCNG2 DDX3Y RP11-903H12.5 MTFR1L ZNF595 APTX UBA52P3 MTG2 RP11-90H3.1 AC079807.3 RRP1B RP11-561N12.2 ADAR DHX40P1 HMGN1P7 RP1-128O3.6 KIR3DP1 GU182343.5 RP11-569D9.5 TRDJ2
LIM2 RP11-19N8.2 RP11-793H4.1 KHDC4 LCMT1 ANKRD37 RPL12P32 IFNG MRPL48 RPL26P9 NACAP2 KIR2DS2 RP11-48O20.5 VN1R85P RP11-442P12.2 RP11-804H8.5 RPL32P9 RP11-419L20.2 TPMTP2 AK5 CAP2P1 GAPDHP14 RP11-365H23.1 NCR3 FCRL6
VPS26C KIF20B AF146191.1 MTATP6P13 EEF1AKMT3 CIPC FCHSD2 STX8 TRBJ1-5 KIR2DS3 RPS6KA5 RP4-687K1.2 TDRD1 AL022237.3 COX20P1 NKG7 GOLGA6L11P RP11-1094M14.1 AC104534.3 AC068657.2 PCGF1 EEF1GP4 AC073072.7 CUL4AP1 PPA2
ADO RP11-568K15.1 TAFA5 RP1-161C16.1 ZNF676 CTB-75G16.1 CTD-2290C23.2 RP11-296O14.1 EGFEM1P TERF1P1 LL0XNC01-116E7.5 HSPE1P2 EGLN3 TBC1D31 CSPG4P3Y CSPG4P4Y RARRES2P4 NPM2 TRBV7-3 RP11-69M1.4 RP11-49P4.7 RP11-685B14.1 CTD-2213F21.1 MEIS1 OR7E29P
MTCO3P5 TCEAL7 TLCD5 REM2 CTA-85E5.6 RP11-535N6.2 AC000089.3 CTA-242H14.1 ACY1 RP11-366M4.19 NT5C3A RPL5P6 RP11-43D4.2 CACNA1G RP11-346C16.4 GLDC SNRPGP7 B4GALT6 FLYWCH2 MTX3 WASF1P1 WNT8B DBT LDHAL6A ARHGEF25
PSMD10P1 TUB HNRNPLP2 RP11-244J10.1 RPL7P12 AKTIP MMP13 FAR2P2 SLC25A1P5 AC004158.1 ZFYVE28 DZIP3 SLU7 RP11-707G14.8 TVP23B RP11-288G3.4 AC006195.2 USP41P L3HYPDH CCDC142 THOC5 NIN LL0XNC01-116E7.4 DNAJC2 PRR3
MED22 PLOD1 MTCO3P43 RPL26P3 APOBEC3H ETFRF1 TESK2 RPS23P10 TUBA8 CRNKL1 KIR3DS1 NRTN ZNF165 ZNF584 TOM1L1 TULP1 ASAH2B PTPRD MINDY2 EDC4 LRRC57 SHQ1 HMGB1P29 CTD-2290P7.1 FKBP3
SLC17A7 SP140 RP11-341B24.3 ADGRG6 RP11-15J10.1 LRRC43 TCEAL9 LIAS TESMIN ACSM6 ELOF1 CTC-359D24.3 FLG2 RP11-477G18.1 SLC25A36 RAB11FIP5 CTD-2073O6.1 RPL12P6 GS1-124K5.7 OR10V3P CEP85L RP3-431C21.1 USP47 TMEM191C HOPX
TMEM121 RP11-571F15.3 RIPPLY3 MTCO3P9 ZIC5 RP11-435F13.2 GPR141 RP11-846F4.6 RPS7P4 DNAJC19 RAB29 FARP2 SHMT1 APOBEC3D AL355480.3 TTLL7 PTPN4 RPL34P31 PHB1P6 ANKRD44 RPL7P24 OR7E37P NPM1P26 RPS7P1 RP11-552F3.12
ACTR1A RP4-682E18.1 RP11-144C15.2 FBXO45 CRELD1 PAWR NHLRC3 AC019109.1 MFF FASTKD3 GTF2IP11 ZNF626 RPSAP61 CD34 RP5-905H7.10 RBM8B RPS14P8 ZNF493 RPSAP8 SERPINB11 TAS2R18P UBE3B CORT AC007677.2 MTND6P22
GTF2IRD2 MLH1 PIGL CDH9 CD2AP AC138645.1 PAGE4 SNRPGP1 FEM1B PPIEL ARL9 RPS15AP17 ARMC10 SPAM1 SEPTIN7P7 PPP2R5E PLIN1 AC007000.10 RP11-92C4.4 RP11-320L11.2 ANP32BP1 FHIT AGGF1P1 AC096664.1 ULK4P1
